Organism: Mus musculus
Source: Enrichr library Allen Brain Atlas
Set type: genes expressed above or below the brain average in a brain structure
Resource: http://www.brain-map.org/

Up-regulated or higher (301):
Ptpn14, Caskin1, Lamp3, Ptchd1, Ppt2, ZNF14, Pdlim4, Pdxk, Hk3, Hap1, Tfap2b, Tubgcp3, Shc3, Specc1, Sox15, Ppp1r3d, Npm3, Slc25a43, Prmt2, Nap1l3, ZNF616, KIAA1024L, Spag5, Nbas, Rgma,
Cdh23, Txndc8, Ppargc1b, Glra3, Snx32, LOC730159, Lypd4, Bmf, Cyth4, Ogfod2, Epas1, Cmklr2, Snx6, Sh3rf1, Tacr3, Lrit2, Cdc7, Hs6st2, Ate1, Ngb, Zbtb2, Gins2, Cldn7, Lims2, Slc1a6,
Nova1, Npff, Carmil2, Or4n5, Rnase12, Ropn1l, Ghrh, Gp1bb, ZNF358, Polr1c, Dync2h1, Ccnd1, Ramp1, Ghdc, Mxd1, Elp4, Igsf8, Trem1, Nr0b1, Rhbg, Rwdd2a, C10ORF107, Disp2, Ss18, Spo11,
Trim10, Or1n2, Dok3, Rarres2, Clpb, Pkib, Ctnnb1, Hdac11, Slc25a29, Fcrl1, Fam149a, Klhl1, Ttk, Kbtbd4, Lhfpl4, Ak7, Tspan6, Setx, Tmco1, Nectin2, Helt, Cul7, Hpse2, Ttll10, Cfap100,
Pcbp4, Kat8, Patl2, Dgkq, Zfyve16, Nr2e1, Dynlrb2, Tktl2, Itgam, Pkp4, Pou4f1, Mrpl4, Fcna, Asl, Gpc5, Dnajc27, Ppp1r16a, Adh4, C2ORF40, Vwa5b2, Ece2, Mid2, Ralgapb, Sfxn4, Sncg,
Magee1, Rpl37a, Scgn, Fanci, Ncr1, Ubl4b, Sema3f, Arrb2, C8ORF76, Doc2a, Srp72, Sh2d7, Tafa5, Phlpp2, LOC100505767, Dnajb7, C20ORF96, Tm4sf20, Ampd1, Gprc5a, Med12l, Oplah, Ebf1, Mis18bp1, Hspa4l,
Ltbp3, Rhbdd2, ZNF606, Epha8, Otx2, Ppp1r27, Corin, Trim21, Pdlim5, Arhgef15, Tceal7, Bcl11a, Igdcc3, Oat, Tmem109, Ahctf1, Mab21l1, Pcdh18, C17ORF80, Foxf2, Opalin, Ap1s2, Adcy10, Rere, Ppil6,
Sh3yl1, Urm1, Col16a1, Il10, Serpinf1, Trim66, Cdh18, Aldob, Actr10, Peg3, Sack1g, Sema3c, Rnase11, Rfx1, Spink1, Rps8, Cd83, Flnc, Cdh24, Ttc12, Spns3, Sema6a, Slc10a2, Nat8l, Rps24,
Bnc2, Ogfod1, Zfp551, Lrfn5, Plk5, Angpt4, Sfn, Pum1, Arhgap19, Ndufa12, Krt6b, Lef1, Wwp2, Cul4b, Zfp521, Ppa2, ZNF23, Rfx7, Gabrr1, Nap1l2, Gys2, Slc8a3, Podxl2, Cbln2, Dnai3,
Ccnl1, Dsg3, Cep164, Tbpl2, Icmt, Fbxl13, Gpatch1, Khsrp, Rsad2, Neto2, Cachd1, Ndn, Ccl1, Aldoc, Arhgap5, Arid1b, Sspo, Prlr, C17ORF75, Fam170b, Rab9b, Lrrk1, Axin2, Slc24a4, Dusp11,
Zfp639, Actn2, Zfp467, Snx33, Acsf3, Tmem212, Ccdc89, H2ac15, Zfp385a, Arrdc3, Lrrc36, Slfn5, ZNF804B, Susd2, C8ORF82, Gmps, OR1S1, Myo1f, Bend6, Fxyd3, Socs3, Rasgrf2, Ankrd39, Rtn4rl2, Pigh,
Nphp3, Lctl, Nrg3, Septin12, Stx16, Pilrb1, C4ORF46, Ccl28, Qpctl, Cacna1s, Npb, Atg9b, Col15a1, Kcna2, Slc2a9, Arl10, Cstf2, Erg, Zbtb7b, Mill2, Frmd4a, Rassf8, Plscr5, Kcnn3, Hgf,
Tcf7l2

Down-regulated or lower (300):
Acads Acap1 Acp2 Actn4 Adrb2 Agfg2 Ak3 Akap3 Alg8 Ankar Ankle2 Antxrl Ap4b1 Arhgap24 Arhgap30 Arhgef9 Arid3a Arpc2 Arsa Ascc2 Atg14 Azin1 B9d2 Bambi Bche
Bcl2l13 Bhlha15 Bola3 Borcs5 Btg3 Btn1a1 C11ORF24 C11ORF53 C14ORF159 C19ORF47 C1ORF100 C1ORF35 C1ORF52 C1ORF85 C1qtnf6 C1qtnf7 C1ra C2ORF47 C3ORF38 C3ORF62 C3ORF70 C8ORF33 C8ORF4 Camsap1 Carns1
Casr Ccdc8 CCL21 Cd209a Cd226 Cd5 Cd8b1 Cdc37 Cdc73 Cdk5rap1 Cep290 Cetn2 Cimap1d CMTM2 Cndp2 Cntd1 Coq10b Coq8b Cpt1b Crispld2 Csrnp1 Csrnp2 Cthrc1 Cwc27 Ddi2
Ddx46 Dele1 Dmrt2 Dnajb11 Dolk Dpep1 Dscc1 Dvl2 Ears2 Ece1 Eci1 Ecm1 Eda2r Egln2 Eif2b2 Eif3b Eif6 Eml3 Ercc3 Esco2 Etfdh Evc2 Exosc6 F2 Fabp2
Fabp5 Fam149b Fam167b Fam98a Fancm Fbrs Fbxl20 Fetub Fst Ftsj1 Fyb2 Galk1 Gata6 Gba2 Gcc2 Ggt6 Glo1 Gnat3 Gnb1 Gnpda1 Gp9 Gtf2h1 Hat1 Hmox1 Hoxc8
Hsd3b2 Hspb1 Igf2bp3 Ikzf3 Il17rd Iqce Isg15 Isx Itgb3 Jaml Kcnrg Khk Kin Klhl24 Krt23 Krt25 Kti12 Lancl2 Larp4b Larp7 Lck Ldlrap1 Lefty1 Lin54 Lrrc58
Luc7l Manea Map3k8 Mat1a Mccc2 Mcee Mcrs1 Mep1a Mesd Met Mettl6 Mlec Morc1 Mrpl12 Mrpl36 Mrpl43 Mrpl52 Mrps12 Mrps18b Mrps35 Msh4 Mtif3 Mylk4 Nanp Ncstn
Ndufb3 Nfxl1 Nmb Nmrk1 Nol11 Npc2 Nucb2 Nudt17 Nuf2 Ocrl Olfml2b Opa3 Pabpc4 Pdia5 Pdyn Pdzk1ip1 Pgd Pgm5 Phtf2 Pibf1 Pik3c2g Pkp1 Pla2g2c Plekho2 Plscr1
Plxna2 Poc1a Poc5 Prdx4 Proz Prr16 Ptpn22 Pudp Rab3b Rala Ralb Rasgrp4 Rbm12 Rcc1l Reep4 Retreg1 Rexo2 Rfc2 Rhebl1 Rit1 Rnf121 Rnf133 Rnf139 Zfp36 Rpain
Rpl18a Rps6kb1 Rps6kl1 Rrp12 Rrp36 S100a14 S100a5 Saa1 Scmh1 Sdk1 Sele Serpina6 Serpine1 Wbp4 Slc22a3 Slc25a20 Slc46a3 Smarce1 Snrpb2 Son Sorbs2 Xdh Spaca1 Spaca4 Spats2
Sptlc1 Ssbp1 St6galnac6 Sugt1 Sycn Sytl5 Tab2 Tab3 Tal2 Tbc1d12 Tceal5 TCTE3 Tert Tgfbr3 Tgm1 Thbs1 Them5 Thop1 Thrsp Tle1 Tm6sf1 Tmem161b Tmem218 Tmem38b Top3a
Tor1b Tpp1 Trh Trim17 Trim60 Trmt5 Tspan31 Tusc2 Tyms Ube2d2a Uck2 Ucp2 Ufsp1 Usp1 Utp4 Vill Wars2 Wnt4 Xcr1 Xpo7 Yap1 Yipf4 Yju2b Zbed3 ZNF469

Gene list: dorsal paracommissural tectal nucleus, m1 part
